cardiac cell fate specification
Rattus norvegicus, Gene Ontology annotations

The process involved in the specification of cardiac cell identity. Once specification has taken place, a cell will be committed to differentiate down a specific pathway if left in its normal environment.

Identifier: GO:0060912
Synonyms: cardiocyte cell fate specification
Parent terms: is a cell fate specification; part of cardiac cell fate commitment
Aspect: biological process
Evidence codes: ISO sequence orthology

Genes annotated directly (2):
- Abcg2 (ATP binding cassette subfamily G member 2): acts upstream of or within, ISO
- Tenm4 (teneurin transmembrane protein 4): acts upstream of or within, ISO
